Organism: Mus musculus
Source: miEAA, NPInter mature

microRNAs (1):
mmu-miR-299a-5p

microRNA set: NONMMUG032992
